Organism: Gallus gallus
Source: Gene Ontology annotations
Aspect: biological process
Evidence codes: IEA electronic annotation

Genes annotated directly (1):
- WNT7B (Wnt family member 7B): involved in, IEA

GO term: fibroblast proliferation
The multiplication or reproduction of fibroblast cells, resulting in the expansion of the fibroblast population.
Identifier: GO:0048144
Parent terms: is a cell population proliferation
